Organism: Homo sapiens
Source: Human Phenotype Ontology gene annotations

Genes with this phenotype in their diseases (4):
- APC (APC regulator of Wnt signaling pathway): Familial adenomatous polyposis (ORPHA:733, very rare)
- MLH1 (mutL homolog 1): mismatch repair cancer syndrome 1 (OMIM:276300, 2/18)
- COL14A1 (collagen type XIV alpha 1 chain): Punctate palmoplantar keratoderma type 1 (ORPHA:79501, very rare)
- AAGAB (alpha and gamma adaptin binding protein): Punctate palmoplantar keratoderma type 1 (ORPHA:79501, very rare)

Further genes annotated to more specific terms (5):
GREM1, NTHL1, SMAD4, MSH2, BMPR1A

Phenotype: Adenocarcinoma of the small intestine
A malignant epithelial tumor with a glandular organization that originates in the small intestine.
Identifier: HP:0040274
Parent terms: is a Adenocarcinoma of the intestines; is a Neoplasm of the small intestine
Child terms with annotated genes: Duodenal adenocarcinoma (7)
